# stress response to metal ion

Organism: Escherichia coli K-12
Source: Gene Ontology annotations
Aspect: biological process
Evidence codes: IMP mutant phenotype

Any process that results in a change in state or activity of a cell or an organism (in terms of movement, secretion, enzyme production, gene expression, etc.) as a result of a disturbance in organismal or cellular homeostasis caused by a metal ion stimulus.

Genes annotated directly (1):
- yfgG (Ni/Co stress response protein YfgG): acts upstream of or within, IMP PMID:30659179

Further genes annotated to more specific terms (14):
- cueO (multicopper oxidase CueO)
- cusB (copper/silver export system membrane fusion protein)
- cusA (copper/silver export system RND permease)
- cusC (copper/silver export system outer membrane channel)
- zntA (Zn(2(+))/Cd(2(+))/Pb(2(+)) exporting P-type ATPase)
- dnaK (chaperone protein DnaK)
- cusF (copper/silver export system periplasmic binding protein)
- ydeI (BOF family protein YdeI)
- ibpB (small heat shock protein IbpB)
- tig (trigger factor)
- ygiW (BOF family protein YgiW)
- nlpE (sensor lipoprotein NlpE)
- ybaT (putative transporter YbaT)
- CopA(Z)

Identifier: GO:0097501
Synonyms: response to metal ion stress
Parent terms: is a response to stress; is a response to metal ion
Child terms with annotated genes: stress response to copper ion (11); stress response to cadmium ion (2); stress response to zinc ion (1); stress response to nickel ion (1)
